potassium ion export across plasma membrane
Rattus norvegicus, Gene Ontology annotations

The directed movement of potassium ions from inside of a cell, across the plasma membrane and into the extracellular region.

Identifier: GO:0097623
Synonyms: potassium export across plasma membrane; potassium ion export from cell
Parent terms: is a potassium ion transmembrane transport; is a export across plasma membrane
Aspect: biological process
Evidence codes: IBA biological aspect of ancestor; IDA direct assay; IEA electronic annotation; IMP mutant phenotype; ISO sequence orthology

Genes annotated directly (14):
- Kcna2 (potassium voltage-gated channel subfamily A member 2): involved in, IMP PMID:12127166
- Kcna5 (potassium voltage-gated channel subfamily A member 5): involved in, IMP PMID:12127166; IEA; ISO
- Kcnb1 (potassium voltage-gated channel subfamily B member 1): involved in, IMP PMID:12127166
- Kcnd3 (potassium voltage-gated channel subfamily D member 3): acts upstream of or within, ISO | involved in, IDA PMID:26016905; IBA; ISO
- Kcne1 (potassium voltage-gated channel subfamily E regulatory subunit 1): involved in, IBA; ISO
- Kcne2 (potassium voltage-gated channel subfamily E regulatory subunit 2): involved in, IDA PMID:10219239; IBA; ISO
- Kcne3 (potassium voltage-gated channel subfamily E regulatory subunit 3): involved in, IBA
- Kcne4 (potassium voltage-gated channel subfamily E regulatory subunit 4): involved in, IBA
- Kcne5 (potassium voltage-gated channel subfamily E regulatory subunit 5): involved in, IBA
- Kcnh2 (potassium voltage-gated channel subfamily H member 2): involved in, ISO
- Kcnk18 (potassium two pore domain channel subfamily K member 18): involved in, IEA; ISO
- Kcnn4 (potassium calcium-activated channel subfamily N member 4): involved in, IDA PMID:12606302; IDA PMID:20616305
- Kcnq1 (potassium voltage-gated channel subfamily Q member 1): involved in, IBA; ISO
- Kcnt2 (potassium sodium-activated channel subfamily T member 2): involved in, IMP PMID:29069600; ISO
